Organism: Gallus gallus
Source: miEAA, miRBase Chromosomes precursor

microRNAs (2):
- gga-let-7a-3
- gga-let-7b

microRNA set: AADN04003343.1
